microRNA set: KIAA1045
Species: Homo sapiens
Database: miEAA, NPInter mature

microRNAs (3):
hsa-miR-3126-3p, hsa-miR-4251, hsa-miR-4253
